Transcription factor: ISX (intestine specific homeobox)
Species: Homo sapiens
Database: ChEA3 tissue library, ovary
Content: genes co-expressed with the factor in samples of this tissue

Co-expressed genes (300):
KIR2DS1, CCL26, CLCA1, KIR2DL5A, CRKL, VN1R48P, DEFA9P, PI4KA, SPINK1, DEFA8P, HIGD1AP11, SNAP29, GAS2L1P1, CCPG1, RP5-1155K23.4, TFF1, APOL5, IL4, MYO18B, SERPIND1, TFF2, ZNF74, S100P, RP11-643A5.1, MAGEA2,
PI4KAP2, USP44, PRSS2, TCEA1P3, ALDH1A1, ENPP7P3, GPC3, TSPAN8, NUDT4, RP11-489M13.3, TREHP1, RETREG1, DPPA3, CDH12, HSPA8P13, HIC2, CPA2, AC016717.1, SLC7A2, HNRNPFP1, INHBE, CTD-2005D20.1, HMGB3P31, TOX3, A4GNT,
SLC9A3, TCN1, ATF5, RP11-361F15.5, ST6GALNAC1, ENPP7P11, PROM1, DUXAP2, HSD17B2, MTND4P9, MTCO3P44, REG4, IDH1, URAD, MID1IP1, RP11-295D4.7, NR1H4, AC011513.3, PIERCE2, L1TD1, UGT1A8, RNASE12, HMX3, RP11-12L8.2, MAGEA12,
SNRPEP5, QSOX1, AC142525.1, FAM107B, RNF186, MTND4LP22, AF228730.8, KIR2DL5B, FOXA2, KLK1, SYTL5, PPP1R2P10, PTPRH, RP4-738P11.3, RP11-443P15.2, FMOD, TRIB3, PI4KAP1, TIMP3, MUCL3, FOXA3, ANXA10, MEGF9, RP11-569G9.7, GFPT1,
HEG1, GSTA1, RP11-486O13.5, KITLG, AC092566.1, TMEM45B, ERRFI1, AC103563.3, KLHL22, RPS6KA3, LRRC31, MBNL2, TNFRSF9, SLC43A1, SLC22A15, SLC38A5, VCX2, RP11-403F21.4, CEBPG, AKR1C2, RP11-655G22.2, HYOU1, RP11-568A7.1, SEL1L3, PTGR1,
SRXN1, RIOK3, CTD-2224J9.4, GCLC, AC004129.7, NUDT4B, NUDT4P2, RP11-30H9.1, SLC1A1, AC006960.5, GU182339.12, GU182347.12, IGDCC4, SLC51B, TFPI, HOXC11, SNTB1, RP11-507F16.1, SESN2, AC008171.1, CABYR, SLC25A36, HSD17B11, SLC7A11, GAS2L1P2,
RP11-5O23.1, ASNSP1, TUFMP1, TXNRD1, RP11-614F17.1, TMEM156, GU182353.5, MAGEA3, GLCE, AF277315.13, POU2AF2, NUDT9, MCFD2, TP53INP1, GU182357.6, RAB27A, ERICH2, MATN3, C1GALT1P2, UGT1A3, TMEM92, KLHL5, BCRP5, MAGEA6, MOSPD1,
SP8, MAGEA2B, GYG2, PCSK6, KARS1P2, RP11-26J3.4, FMO7P, IL17B, CYP1D1P, UNC93A, HMGB3P20, ITIH2, LRP12, FN1, SQSTM1, PGD, RHOXF1P2, ANTXR2, UGDH, GAS2, FOXQ1, NFE2L2, THAP7, GPR158, FOXF2,
IQCF4P, BPIFB1, CACHD1, TKTL2, FER1L6, CHN2, PKIB, GSTA2, CSAG4, SEPTIN14P4, RNF128, HSPA8P17, MOSPD2, DYNLT3P2, LAMP3, HK2, DSCR4, PRKAB2, GALR3, SYNPO, RP11-303G3.6, FLRT3, CEACAM18, SLC3A2, CMKLR2,
P2RX1, CALM2, CSAG1, OSBPL3, CDKN2B, NTS, AL135787.1, SEMA6D, OSMR, RP11-21I4.3, VN1R71P, RP11-111E14.2, PVR, SAMD5, NIPA1, NFE2L1, HNF1A, CEBPA, ALB, STXBP4, STXBP5, RP11-118B18.3, DRD5, TMBIM6, ARHGAP42,
PLAGL2, CSAG3, NPC1, ARMC8P1, KCNMB3, ME1, SMPDL3A, RP13-977J11.5, CASK, ZFPM1, CTH, JAKMIP2, ATP1B1, HSPA13, WAC, RPL23AP29, GTPBP2, MAP2K1P1, TGFB2, SH3BP4, SEL1L, CTD-2134P3.2, PRSS1, ARF1P3, CTD-3199J23.6,
KRT8P27, BRD9P2, IL20RB, PRL, ZDHHC7, RP11-761B3.1, RP11-90D4.4, DRD5P1, SH3BGRL2, SLC9D1, RP4-595K12.2, KLHDC7B, HYAL4, ANKRD1, HOXC13, LCA5, CBX4, SOS1, PNMA2, METTL4, MIA-RAB4B, POFUT1, CANX, MYBPHL, EIF5A2
